GO term: signaling receptor inhibitor activity
Species: Rattus norvegicus
Database: Gene Ontology annotations
Description: Binds to and modulates the activity of a signaling receptor.
Identifier: GO:0030547
Parent terms: is a signaling receptor regulator activity; is a molecular function inhibitor activity
Child terms with annotated genes: transmembrane receptor protein tyrosine kinase inhibitor activity (2); acetylcholine receptor inhibitor activity (11); receptor antagonist activity (14)
Aspect: molecular function
Evidence codes: IDA direct assay; IEA electronic annotation; ISO sequence orthology

Genes annotated directly (4):
- C1qtnf5 (C1q and TNF related 5): enables, IEA; ISO
- Pcsk9 (proprotein convertase subtilisin/kexin type 9): enables, IEA; ISO
- Uchl1 (ubiquitin C-terminal hydrolase L1): enables, IEA; ISO
- Dut (deoxyuridine triphosphatase): enables, IDA PMID:8910358

Genes annotated directly: enables, ISO (4):
Fkbp1a, Cdk5, Clec12b, Lilrb4

Further genes annotated to more specific terms (26):
- Pate14 (prostate and testis expressed 14)
- Il1rn (interleukin 1 receptor antagonist)
- Asip (agouti signaling protein)
- Pate14l1 (prostate and testis expressed 14 like 1)
- Ly6h (lymphocyte antigen 6 family member H)
- Lypd1 (Ly6/Plaur domain containing 1)
- Lynx1 (Ly6/neurotoxin 1)
- Igsf1 (immunoglobulin superfamily, member 1)
- Dkk1 (dickkopf WNT signaling pathway inhibitor 1)
- Dkk3 (dickkopf WNT signaling pathway inhibitor 3)
- Wfikkn2 (WAP, follistatin/kazal, immunoglobulin, kunitz and netrin domain containing 2)
- Agrp (agouti related neuropeptide)
- Wfikkn1 (WAP, follistatin/kazal, immunoglobulin, kunitz and netrin domain containing 1)
- Ly6e (lymphocyte antigen 6 family member E)
- Ly6g6d (lymphocyte antigen 6 family member G6D)
- Ccl5 (C-C motif chemokine ligand 5)
- Lypd6 (Ly6/Plaur domain containing 6)
- Slurp2 (secreted Ly6/Plaur domain containing 2)
- Ly6i (lymphocyte antigen 6 complex, locus I)
- Fst (follistatin)
- Adh7 (alcohol dehydrogenase 7 (class IV), mu or sigma polypeptide)
- Ptprb (protein tyrosine phosphatase, receptor type, B)
- Dkk2 (dickkopf WNT signaling pathway inhibitor 2)
- Lrpap1 (LDL receptor related protein associated protein 1)
- Dkk4 (dickkopf WNT signaling pathway inhibitor 4)
- Ly6al1 (lymphocyte antigen 6 complex, locus A like 1)
